Proteasome core complex, beta-subunit complex
Homo sapiens, Harmonizome dataset COMPARTMENTS Text-mining Protein Localization Evidence Scores 2025

Link: http://amigo.geneontology.org/amigo/term/GO:0019774
Set type: cellular component
Association: protein-cellular component associations from automated text-mining of biomedical literature
Measurement: association by text-mining

Genes (24):
VWA3A PLAC9 DNAH6 DNAH7 IFI35 ADGRE1 IFI44L LY6E IFITM2 VGF IFI6 OASL OAS3 OAS2 MX2 IFIT3 RSAD2 OAS1 SGK1 GAD2 MX1 ISG15 IFIH1 RIGI
